# dCTP diphosphatase activity

Organism: Sus scrofa
Source: Gene Ontology annotations
Aspect: molecular function
Evidence codes: IBA biological aspect of ancestor; IEA electronic annotation

Catalysis of the reaction: dCTP + H2O = dCMP + H+ + diphosphate.

Genes annotated directly (1):
- DCTPP1 (dCTP pyrophosphatase 1): enables, IEA; IBA

Identifier: GO:0047840
Synonyms: dCTP pyrophosphatase activity
Parent terms: is a nucleoside triphosphate diphosphatase activity
